lipoprotein catabolic process
Bos taurus, Gene Ontology annotations

The chemical reactions and pathways resulting in the breakdown of any conjugated, water-soluble protein in which the covalently attached nonprotein group consists of a lipid or lipids.

Identifier: GO:0042159
Synonyms: lipoprotein breakdown; lipoprotein catabolism; lipoprotein degradation
Parent terms: is a protein catabolic process; is a lipoprotein metabolic process
Child terms with annotated genes: protein depalmitoylation (3)
Aspect: biological process
Evidence codes: IBA biological aspect of ancestor; IEA electronic annotation

Genes annotated directly (2):
- APOC2 (apolipoprotein C2): involved in, IBA
- CTSD (cathepsin D): involved in, IEA

Further genes annotated to more specific terms (3):
- ABHD10 (abhydrolase domain containing 10, depalmitoylase)
- LYPLA1 (lysophospholipase 1)
- PPT1 (palmitoyl-protein thioesterase 1)
